Organism: Homo sapiens
Source: Enrichr library SubCell BarCode
Set type: proteins located in a subcellular compartment
Resource: http://www.subcellbarcode.org/

Genes (236):
AATF ABT1 ADAR AHCTF1 AKAP17A APOBEC3B ASH1L ATAD2 ATAD2B ATAD5 BAZ1B BAZ2A BAZ2B BCLAF3 BEND3 BIRC5 BMS1 BOP1 BRD1 BRIX1 BRPF3 BRWD1 BUD13 C11orf65 C14orf93
C19orf47 CASZ1 CCDC86 CDC40 CDCA7L CDYL2 CEBPZ CENPC CENPI CENPL CENPN CENPP CENPQ CENPU CHAF1A CHD1 CHD2 CHTOP CLK4 DCAF13 DDX10 DDX18 DDX21 DDX24 DDX27
DDX31 DDX47 DDX50 DDX51 DDX52 DDX54 DHX33 DNTTIP2 EBNA1BP2 ESF1 FBL FBLL1 FCF1 FTSJ3 FYTTD1 GAR1 GMCL1 GNL2 GNL3 H1-0 H1-2 H1-4 H1-5 H3-7 HEATR1
HMGN4 HNRNPA2B1 HNRNPA3 HNRNPC HNRNPDL HNRNPH3 HNRNPL HNRNPR HOXC13 IMP3 IMP4 INCENP ISG20L2 KAT6A KAT6B KMT2A KMT5B KRI1 KRR1 LAS1L LCOR LEMD3 MACROH2A1 MACROH2A2 MAFG
MAK16 MATR3 MBD1 MECP2 MEN1 MIS18BP1 MKI67 MPHOSPH10 MTF2 MYBBP1A MYEF2 NAT10 NGDN NIFK NIP7 NKRF NOC2L NOC3L NOC4L NOL10 NOL11 NOL6 NOL7 NOL8 NOL9
NOP2 NOP53 NOP56 NOP58 NSA2 NSD1 NSD2 NUP107 NUP133 NUP155 NUP205 NVL PAK1IP1 PDCD11 PHF11 PHF2 PHIP PNN PPHLN1 PPM1D PUM3 PWP2 PWWP2A RAI1 RALY
RBM19 RBM28 RBM34 RBM45 RCL1 REXO4 RGS7 RNPS1 RPF1 RPF2 RPL7L1 RREB1 RRP1 RRP12 RRP1B RRP36 RRP7A RRP8 RRS1 RSF1 RSL1D1 RSL24D1 SAFB SAFB2 SAP18
SENP3 SGO1 SLF1 SLTM SMARCA5 SON SPEN SPIN4 SRFBP1 SRSF9 STRBP SUGP2 SUN1 SUN2 SURF6 SUV39H2 SYNE2 TASOR2 TBL3 TCF20 TENT4B TEX10 TFAP2C TMEM201 TOP2A
TOP2B TRA2A TTF1 UBN1 URB1 URB2 USP36 USP42 UTP11 UTP14A UTP15 UTP18 UTP20 UTP3 UTP4 UTP6 WDR18 WDR3 WDR36 WDR43 WDR46 WDR74 WDR75 WDR76 XPC
ZBTB33 ZFP62 ZFR ZFX ZMYND11 ZNF280C ZNF292 ZNF326 ZNF512 ZNF518A ZNF800

Gene set: MCF7 Nuclear N3 30609389
